inositol 1,3,4,5 tetrakisphosphate binding
Sus scrofa, Gene Ontology annotations

Binding to inositol 1,3,4,5 tetrakisphosphate.

Identifier: GO:0043533
Synonyms: InsP4 binding; IP4 binding
Parent terms: is a anion binding; is a alcohol binding
Aspect: molecular function
Evidence codes: IEA electronic annotation

Genes annotated directly (1):
- ADAP2 (ArfGAP with dual PH domains 2): enables, IEA
